microRNA set: RNA polymerase II transcription regulatory region sequence-specific DNA binding (GO:0000977) (part 2 of 2)
Species: Homo sapiens
Database: miEAA, GO Annotations indirect mature

microRNAs, continued:
hsa-miR-5591-3p, hsa-miR-7-1-3p, hsa-miR-328-3p, hsa-miR-1468-3p, hsa-miR-93-5p, hsa-miR-4644, hsa-miR-1281, hsa-miR-374c-5p, hsa-miR-3191-5p, hsa-miR-708-5p, hsa-miR-4775, hsa-miR-8066, hsa-miR-1913, hsa-miR-1303, hsa-miR-141-5p, hsa-miR-2114-3p, hsa-miR-4781-5p, hsa-miR-943, hsa-miR-5688, hsa-miR-4689, hsa-miR-767-5p, hsa-miR-558, hsa-miR-3149, hsa-miR-1827, hsa-miR-3173-3p,
hsa-miR-548ag, hsa-miR-377-5p, hsa-miR-541-3p, hsa-miR-6751-3p, hsa-miR-338-5p, hsa-miR-3649, hsa-miR-4700-3p, hsa-miR-8058, hsa-miR-582-5p, hsa-miR-6749-3p, hsa-miR-3141, hsa-miR-208a-5p, hsa-miR-8060, hsa-miR-6507-5p, hsa-miR-3171, hsa-miR-628-5p, hsa-miR-29a-3p, hsa-miR-6513-5p, hsa-miR-99b-5p, hsa-miR-3929, hsa-miR-30e-3p, hsa-miR-124-3p, hsa-miR-920, hsa-miR-4709-5p, hsa-miR-150-3p,
hsa-miR-34b-3p, hsa-miR-4778-5p, hsa-miR-16-5p, hsa-miR-586, hsa-miR-367-5p, hsa-miR-6752-3p, hsa-miR-4433a-5p, hsa-miR-520b-3p, hsa-miR-6739-5p, hsa-miR-5010-3p, hsa-miR-5585-5p, hsa-miR-1262, hsa-miR-6856-5p, hsa-miR-6790-3p, hsa-miR-2116-3p, hsa-miR-548am-3p, hsa-miR-6816-5p, hsa-miR-4672, hsa-miR-6505-3p, hsa-miR-181d-3p, hsa-miR-6794-3p, hsa-miR-4723-3p, hsa-miR-6736-5p, hsa-miR-185-5p, hsa-miR-518d-3p,
hsa-miR-619-3p, hsa-miR-6776-5p, hsa-miR-3651, hsa-miR-4513, hsa-miR-302a-5p, hsa-miR-6743-5p, hsa-miR-6890-3p, hsa-miR-6818-5p, hsa-miR-6500-3p, hsa-miR-5194, hsa-miR-6765-5p, hsa-miR-4728-3p, hsa-miR-5685, hsa-miR-3191-3p, hsa-miR-1185-5p, hsa-miR-612, hsa-miR-4699-3p, hsa-miR-491-5p, hsa-miR-758-3p, hsa-miR-1185-2-3p, hsa-miR-6893-3p, hsa-miR-4296, hsa-miR-3960, hsa-miR-409-5p, hsa-miR-6073,
hsa-miR-548ai, hsa-miR-192-3p, hsa-miR-4652-3p, hsa-miR-340-5p, hsa-miR-4760-3p, hsa-miR-6799-5p, hsa-miR-329-5p, hsa-miR-1290, hsa-miR-105-5p, hsa-miR-6504-5p, hsa-miR-502-5p, hsa-miR-218-5p, hsa-miR-6812-5p, hsa-miR-8084, hsa-miR-548az-5p, hsa-miR-4528, hsa-miR-4540, hsa-miR-580-3p, hsa-miR-4747-5p, hsa-miR-1264, hsa-miR-520g-5p, hsa-miR-30b-5p, hsa-miR-543, hsa-miR-4535, hsa-miR-6733-3p,
hsa-miR-382-5p, hsa-miR-6875-3p, hsa-miR-6809-3p, hsa-miR-4720-5p, hsa-miR-3622b-5p, hsa-miR-542-3p, hsa-miR-4649-3p, hsa-miR-31-3p, hsa-miR-652-5p, hsa-miR-7112-5p, hsa-miR-212-3p, hsa-miR-4539, hsa-miR-10a-5p, hsa-miR-302b-5p, hsa-miR-10b-5p, hsa-miR-623, hsa-miR-1260a, hsa-miR-556-3p, hsa-miR-663b, hsa-miR-561-5p, hsa-let-7b-5p, hsa-miR-1233-3p, hsa-miR-423-3p, hsa-miR-30c-5p, hsa-miR-3925-3p,
hsa-miR-18a-5p, hsa-miR-561-3p, hsa-miR-129-5p, hsa-miR-412-3p, hsa-miR-381-3p, hsa-miR-134-5p, hsa-miR-492, hsa-miR-615-5p, hsa-miR-548ad-5p, hsa-miR-98-3p, hsa-miR-548ah-5p, hsa-miR-4698, hsa-miR-6802-3p, hsa-miR-6772-3p, hsa-miR-7113-5p, hsa-miR-6074, hsa-miR-4696, hsa-miR-6127, hsa-miR-519b-3p, hsa-miR-155-3p, hsa-miR-4706, hsa-miR-1304-3p, hsa-miR-6734-3p, hsa-miR-548c-3p, hsa-miR-7844-5p,
hsa-miR-592, hsa-miR-548g-3p, hsa-miR-552-5p, hsa-miR-548n, hsa-miR-3065-5p, hsa-miR-4488, hsa-miR-4310, hsa-miR-4725-3p, hsa-miR-6880-5p, hsa-miR-302c-5p, hsa-miR-194-3p, hsa-miR-338-3p, hsa-miR-4328, hsa-miR-3912-5p, hsa-miR-4428, hsa-miR-892a, hsa-miR-6844, hsa-miR-4697-5p, hsa-miR-489-3p, hsa-miR-34a-5p, hsa-miR-3150b-5p, hsa-miR-4329, hsa-miR-6799-3p, hsa-miR-5590-5p, hsa-miR-4530,
hsa-miR-1343-5p, hsa-miR-6864-3p, hsa-miR-513b-3p, hsa-miR-921, hsa-miR-548aj-5p, hsa-miR-1273h-5p, hsa-miR-1914-3p, hsa-miR-1199-5p, hsa-miR-4645-3p, hsa-miR-196b-3p, hsa-miR-506-3p, hsa-miR-632, hsa-miR-7160-5p, hsa-miR-6804-5p, hsa-miR-3974, hsa-miR-449c-5p, hsa-miR-4514, hsa-miR-30a-3p, hsa-miR-4723-5p, hsa-miR-4742-3p, hsa-miR-6737-5p, hsa-miR-8063, hsa-miR-1279, hsa-miR-548d-5p, hsa-miR-1193,
hsa-miR-196a-5p, hsa-miR-548g-5p, hsa-miR-1269a, hsa-miR-4259, hsa-miR-3150b-3p, hsa-miR-8059, hsa-miR-4727-3p, hsa-miR-2392, hsa-miR-890, hsa-miR-5196-3p, hsa-miR-645, hsa-miR-4504, hsa-miR-744-5p, hsa-miR-559, hsa-miR-4473, hsa-miR-3666, hsa-miR-4426, hsa-miR-6788-5p, hsa-miR-3118, hsa-miR-3147, hsa-miR-298, hsa-miR-125a-3p, hsa-miR-337-3p, hsa-miR-590-5p, hsa-miR-6508-3p,
hsa-miR-1182, hsa-miR-3648, hsa-miR-1268b, hsa-miR-15a-3p, hsa-miR-4279, hsa-miR-3682-5p, hsa-miR-365b-5p, hsa-miR-3173-5p, hsa-miR-1250-3p, hsa-miR-3622b-3p, hsa-miR-205-3p, hsa-miR-640, hsa-miR-4327, hsa-miR-675-5p, hsa-miR-504-3p, hsa-miR-6852-3p, hsa-miR-511-3p, hsa-miR-4256, hsa-miR-4302, hsa-miR-4423-5p, hsa-miR-6873-5p, hsa-miR-181a-2-3p, hsa-miR-4657, hsa-miR-372-3p, hsa-miR-153-5p,
hsa-miR-1294, hsa-miR-5680, hsa-miR-8068, hsa-miR-548y, hsa-miR-759, hsa-miR-6806-3p, hsa-miR-3945, hsa-miR-4735-3p, hsa-miR-7156-5p, hsa-miR-125b-2-3p, hsa-miR-6757-5p, hsa-miR-7-2-3p, hsa-miR-6826-3p, hsa-miR-3137, hsa-miR-126-5p, hsa-miR-548ab, hsa-miR-4676-3p, hsa-miR-191-5p, hsa-miR-507, hsa-miR-196a-3p, hsa-miR-134-3p, hsa-miR-6811-3p, hsa-miR-4643, hsa-miR-4460, hsa-miR-6821-3p,
hsa-miR-4773, hsa-miR-1295b-5p, hsa-miR-6795-5p, hsa-miR-646, hsa-miR-6128, hsa-miR-944, hsa-miR-4418, hsa-miR-496, hsa-miR-6072, hsa-miR-1263, hsa-miR-6833-5p, hsa-miR-19b-1-5p, hsa-miR-320a-3p, hsa-miR-875-5p, hsa-miR-6783-3p, hsa-miR-4278, hsa-miR-30b-3p, hsa-miR-19a-3p, hsa-miR-1178-5p, hsa-miR-4691-5p, hsa-miR-6768-5p, hsa-miR-4284, hsa-miR-4640-5p, hsa-miR-3187-3p, hsa-miR-1255b-2-3p,
hsa-miR-296-3p, hsa-miR-6822-3p, hsa-miR-5094, hsa-miR-6512-3p, hsa-miR-4490, hsa-miR-4692, hsa-miR-6512-5p, hsa-miR-3942-3p, hsa-miR-548i, hsa-miR-145-3p, hsa-miR-3664-5p, hsa-miR-3674, hsa-miR-4701-3p, hsa-miR-181d-5p, hsa-miR-4677-5p, hsa-miR-411-3p, hsa-miR-6729-5p, hsa-miR-370-3p, hsa-miR-152-3p, hsa-miR-3689b-3p, hsa-miR-4450, hsa-miR-6761-5p, hsa-miR-6783-5p, hsa-miR-342-5p, hsa-miR-4265,
hsa-miR-205-5p, hsa-miR-5572, hsa-miR-4749-3p, hsa-miR-8070, hsa-miR-421, hsa-miR-9-5p, hsa-miR-1257, hsa-miR-6781-5p, hsa-miR-6888-3p, hsa-miR-3121-3p, hsa-miR-539-5p, hsa-miR-5093, hsa-miR-6789-3p, hsa-miR-4722-5p, hsa-miR-6809-5p, hsa-miR-6845-3p, hsa-miR-223-5p, hsa-miR-4708-3p, hsa-miR-942-5p, hsa-miR-4313, hsa-miR-3180-3p, hsa-miR-17-3p, hsa-miR-4254, hsa-miR-25-3p, hsa-miR-4707-3p,
hsa-miR-939-3p, hsa-miR-222-3p, hsa-miR-1276, hsa-miR-5690, hsa-miR-374b-5p, hsa-miR-4736, hsa-miR-299-3p, hsa-miR-513a-5p, hsa-miR-4436b-5p, hsa-miR-641, hsa-miR-3064-3p, hsa-miR-15b-5p, hsa-miR-1293, hsa-miR-6741-3p, hsa-miR-4719, hsa-miR-3154, hsa-miR-1272, hsa-miR-762, hsa-miR-7847-3p, hsa-miR-380-3p, hsa-miR-548au-5p, hsa-miR-3679-3p, hsa-miR-3074-3p, hsa-miR-6744-3p, hsa-miR-6885-3p,
hsa-miR-6829-3p, hsa-miR-1910-3p, hsa-miR-4713-3p, hsa-miR-4432, hsa-miR-6784-5p, hsa-miR-4518, hsa-miR-495-5p, hsa-miR-4759, hsa-miR-2110, hsa-miR-4710, hsa-miR-522-3p, hsa-miR-3915, hsa-miR-3135b, hsa-miR-4433b-3p, hsa-miR-7107-5p, hsa-miR-6867-3p, hsa-miR-1233-5p, hsa-miR-4441, hsa-miR-548as-5p, hsa-miR-4732-3p, hsa-miR-548k, hsa-miR-548ao-5p, hsa-miR-23b-5p, hsa-miR-148b-5p, hsa-miR-3167,
hsa-miR-1297, hsa-miR-6514-3p, hsa-miR-3667-5p, hsa-miR-520c-3p, hsa-miR-6776-3p, hsa-miR-1915-3p, hsa-miR-6779-5p, hsa-miR-589-3p, hsa-miR-7848-3p, hsa-miR-3918, hsa-let-7f-1-3p, hsa-miR-4691-3p, hsa-miR-4647, hsa-miR-941, hsa-miR-3691-5p, hsa-miR-1288-3p, hsa-miR-8077, hsa-miR-1268a, hsa-miR-1178-3p, hsa-miR-4524b-5p, hsa-miR-6835-5p, hsa-miR-22-3p, hsa-miR-506-5p, hsa-miR-3187-5p, hsa-miR-6775-5p,
hsa-miR-4474-3p, hsa-let-7e-5p, hsa-miR-7978, hsa-miR-4288, hsa-miR-4662a-3p, hsa-miR-519e-5p, hsa-miR-4670-3p, hsa-miR-3140-3p, hsa-miR-519a-5p, hsa-miR-6165, hsa-miR-513c-3p, hsa-miR-215-3p, hsa-miR-4506, hsa-miR-548a-3p, hsa-miR-6774-5p, hsa-miR-3680-3p, hsa-miR-4276, hsa-miR-3646, hsa-miR-6854-5p, hsa-miR-580-5p, hsa-miR-8054, hsa-let-7b-3p, hsa-miR-4790-3p, hsa-miR-3940-5p, hsa-miR-7849-3p,
hsa-miR-3176, hsa-miR-922, hsa-miR-4749-5p, hsa-miR-323a-3p, hsa-miR-6874-3p, hsa-miR-6782-5p, hsa-miR-519c-5p, hsa-miR-4498, hsa-miR-7108-5p, hsa-miR-3975, hsa-miR-4678, hsa-miR-548x-3p, hsa-miR-548b-3p, hsa-miR-508-3p, hsa-miR-5009-5p, hsa-miR-3668, hsa-miR-4659a-3p, hsa-miR-3152-3p, hsa-miR-4797-5p, hsa-miR-2278, hsa-miR-4668-3p, hsa-miR-183-3p, hsa-miR-495-3p, hsa-miR-2115-3p, hsa-miR-4714-5p,
hsa-miR-4795-3p, hsa-miR-6796-5p, hsa-miR-488-3p, hsa-miR-6504-3p, hsa-miR-3927-3p, hsa-miR-3128, hsa-miR-624-3p, hsa-miR-8064, hsa-miR-320b, hsa-miR-4480, hsa-miR-3921, hsa-miR-3156-3p, hsa-miR-4308, hsa-miR-4295, hsa-miR-4799-3p, hsa-miR-600, hsa-miR-499a-5p, hsa-miR-214-3p, hsa-miR-4423-3p, hsa-miR-7161-3p, hsa-miR-6891-3p, hsa-miR-4497, hsa-miR-6777-3p, hsa-miR-374a-3p, hsa-miR-6793-3p,
hsa-miR-302a-3p, hsa-miR-520f-3p, hsa-miR-6754-5p, hsa-miR-3657, hsa-miR-3671, hsa-miR-6878-3p, hsa-miR-212-5p, hsa-miR-194-5p, hsa-miR-369-3p, hsa-miR-4776-5p, hsa-miR-216a-5p, hsa-miR-6847-3p, hsa-miR-34c-5p, hsa-miR-24-3p, hsa-miR-483-3p, hsa-miR-6742-5p, hsa-miR-5197-3p, hsa-miR-4763-3p, hsa-miR-4663, hsa-miR-4799-5p, hsa-miR-410-5p, hsa-miR-584-3p, hsa-miR-222-5p, hsa-miR-4272, hsa-miR-1825,
hsa-miR-8081, hsa-miR-4717-3p, hsa-miR-378a-5p, hsa-miR-6736-3p, hsa-miR-5691, hsa-miR-2054, hsa-miR-3691-3p, hsa-miR-7702, hsa-miR-3190-5p, hsa-miR-6746-5p, hsa-miR-19a-5p, hsa-miR-1277-3p, hsa-miR-6727-3p, hsa-miR-519d-5p, hsa-miR-548aq-5p, hsa-miR-4758-3p, hsa-miR-548t-5p, hsa-miR-4472, hsa-miR-296-5p, hsa-miR-147a, hsa-miR-149-3p, hsa-miR-515-5p, hsa-miR-4267, hsa-miR-6728-5p, hsa-miR-6769a-5p,
hsa-miR-622, hsa-miR-616-5p, hsa-miR-3682-3p, hsa-miR-5010-5p, hsa-miR-4476, hsa-miR-876-5p, hsa-miR-1236-3p, hsa-miR-572, hsa-miR-4650-3p, hsa-miR-136-3p, hsa-miR-7154-5p, hsa-miR-20a-3p, hsa-miR-4684-5p, hsa-miR-4662b, hsa-miR-548ae-3p, hsa-miR-578, hsa-miR-6778-3p, hsa-miR-1260b, hsa-miR-3925-5p, hsa-miR-10a-3p, hsa-miR-520g-3p, hsa-miR-4752, hsa-miR-4665-5p, hsa-miR-548s, hsa-miR-130a-3p,
hsa-miR-219b-3p, hsa-miR-450b-3p, hsa-miR-4319, hsa-miR-3200-3p, hsa-miR-4447, hsa-miR-7109-5p, hsa-miR-324-5p, hsa-miR-103b, hsa-miR-101-3p, hsa-miR-4634, hsa-miR-591, hsa-miR-3613-3p, hsa-miR-5694, hsa-miR-6856-3p, hsa-miR-3606-3p, hsa-miR-635, hsa-miR-423-5p, hsa-miR-4662a-5p, hsa-miR-7159-5p, hsa-miR-6502-3p, hsa-miR-15a-5p, hsa-miR-331-3p, hsa-miR-548h-5p, hsa-miR-4533, hsa-miR-6872-3p,
hsa-miR-6756-5p, hsa-miR-520e-3p, hsa-miR-1298-3p, hsa-miR-5187-5p, hsa-miR-6516-3p, hsa-miR-208a-3p, hsa-miR-6726-3p, hsa-miR-1283, hsa-miR-8087, hsa-miR-4282, hsa-miR-367-3p, hsa-miR-541-5p, hsa-miR-8485, hsa-miR-6511a-3p, hsa-miR-548j-3p, hsa-miR-4743-3p, hsa-miR-92a-1-5p, hsa-miR-3934-5p, hsa-miR-206, hsa-miR-5000-3p, hsa-miR-3162-3p, hsa-miR-1245b-3p, hsa-miR-518c-3p, hsa-miR-4680-5p, hsa-miR-519e-3p,
hsa-miR-6511b-3p, hsa-miR-655-5p, hsa-miR-6769b-5p, hsa-miR-122-5p, hsa-miR-4676-5p, hsa-miR-6715b-3p, hsa-miR-6089, hsa-miR-4739, hsa-miR-765, hsa-miR-4745-5p, hsa-miR-3678-3p, hsa-miR-4463, hsa-miR-639, hsa-miR-153-3p, hsa-miR-562, hsa-miR-1207-5p, hsa-miR-548aa, hsa-miR-4456, hsa-miR-670-5p, hsa-miR-3619-5p, hsa-miR-557, hsa-miR-652-3p, hsa-miR-1234-3p, hsa-miR-196b-5p, hsa-miR-346,
hsa-miR-4769-3p, hsa-miR-100-5p, hsa-miR-3065-3p, hsa-miR-545-3p, hsa-miR-4318, hsa-miR-4465, hsa-miR-425-5p, hsa-miR-6879-5p, hsa-miR-3168, hsa-miR-3909, hsa-miR-5683, hsa-miR-3196, hsa-miR-4443, hsa-miR-4794, hsa-miR-6817-5p, hsa-miR-504-5p, hsa-miR-6499-5p, hsa-miR-518b, hsa-miR-146b-5p, hsa-miR-155-5p, hsa-miR-4281, hsa-miR-216b-5p, hsa-miR-4421, hsa-miR-4501, hsa-let-7f-2-3p,
hsa-miR-6134, hsa-miR-1237-5p, hsa-miR-6865-3p, hsa-miR-4433b-5p, hsa-miR-5687, hsa-miR-493-5p, hsa-miR-24-1-5p, hsa-miR-4715-3p, hsa-miR-6882-5p, hsa-miR-6511b-5p, hsa-miR-6813-3p, hsa-miR-484, hsa-miR-182-5p, hsa-miR-3158-5p, hsa-miR-2861, hsa-miR-5100, hsa-miR-6734-5p, hsa-miR-3184-3p, hsa-miR-4734, hsa-miR-135a-3p, hsa-miR-26a-1-3p, hsa-miR-6756-3p, hsa-miR-4716-5p, hsa-miR-4300, hsa-miR-148b-3p,
hsa-miR-4521, hsa-miR-133b, hsa-miR-200a-5p, hsa-miR-5787, hsa-miR-4784, hsa-miR-132-3p, hsa-miR-29c-3p, hsa-miR-6895-5p, hsa-miR-6870-3p, hsa-miR-4635, hsa-let-7g-5p, hsa-miR-501-5p, hsa-miR-7856-5p, hsa-miR-628-3p, hsa-miR-6769b-3p, hsa-miR-935, hsa-miR-6817-3p, hsa-miR-493-3p, hsa-miR-6797-5p, hsa-miR-4666b, hsa-miR-1267, hsa-miR-4804-3p, hsa-miR-6830-5p, hsa-miR-379-3p, hsa-miR-4716-3p,
hsa-miR-3940-3p, hsa-miR-550b-2-5p, hsa-miR-548w, hsa-miR-17-5p, hsa-miR-3667-3p, hsa-miR-5698, hsa-miR-6735-5p, hsa-miR-331-5p, hsa-miR-4317, hsa-miR-1185-1-3p, hsa-miR-4753-3p, hsa-miR-466, hsa-miR-6810-3p, hsa-miR-424-5p, hsa-miR-582-3p, hsa-miR-4666a-3p, hsa-miR-378a-3p, hsa-miR-6843-3p, hsa-let-7g-3p, hsa-miR-875-3p, hsa-miR-4255, hsa-miR-4322, hsa-miR-106b-5p, hsa-miR-887-5p, hsa-miR-193b-5p,
hsa-miR-5001-3p, hsa-miR-1271-3p, hsa-miR-8073, hsa-miR-574-3p, hsa-miR-193a-5p, hsa-miR-1266-5p, hsa-miR-520a-3p, hsa-miR-3182, hsa-miR-302d-5p, hsa-miR-4436a, hsa-miR-7106-5p, hsa-miR-8075, hsa-miR-6882-3p, hsa-miR-320e, hsa-miR-4722-3p, hsa-miR-4690-3p, hsa-miR-6811-5p, hsa-miR-26a-2-3p, hsa-miR-186-3p, hsa-miR-6081, hsa-miR-30a-5p, hsa-miR-1200, hsa-miR-1244, hsa-miR-199a-5p, hsa-miR-657,
hsa-miR-6079, hsa-miR-4641, hsa-miR-3194-3p, hsa-miR-6888-5p, hsa-miR-3622a-3p, hsa-miR-761, hsa-miR-3120-5p, hsa-miR-6858-5p, hsa-miR-644a, hsa-miR-5047, hsa-miR-6500-5p, hsa-miR-6787-3p, hsa-miR-505-3p, hsa-miR-5697, hsa-miR-6871-3p, hsa-miR-613, hsa-miR-1227-3p, hsa-miR-3619-3p, hsa-miR-3151-5p, hsa-miR-6855-5p, hsa-miR-302e, hsa-miR-4695-5p, hsa-miR-6715a-3p, hsa-miR-758-5p, hsa-miR-583,
hsa-miR-6857-3p, hsa-miR-5189-5p, hsa-miR-6851-5p, hsa-miR-18b-5p, hsa-miR-4422, hsa-miR-548ac, hsa-miR-187-3p, hsa-miR-5580-3p, hsa-miR-199b-3p, hsa-miR-6126, hsa-miR-520d-3p, hsa-miR-3156-5p, hsa-miR-4477a, hsa-miR-4258, hsa-miR-3609, hsa-miR-6085, hsa-miR-363-5p, hsa-miR-4793-3p, hsa-miR-3686, hsa-miR-718, hsa-miR-5192, hsa-miR-198, hsa-miR-1180-5p, hsa-miR-7850-5p, hsa-miR-548t-3p,
hsa-miR-548ar-3p, hsa-miR-204-5p, hsa-miR-5196-5p, hsa-miR-4639-5p, hsa-miR-510-5p, hsa-miR-548ba, hsa-miR-4748, hsa-miR-676-3p, hsa-miR-6883-5p, hsa-miR-3180, hsa-miR-6732-5p, hsa-miR-4781-3p, hsa-miR-4779, hsa-miR-371b-5p, hsa-miR-6506-5p, hsa-miR-5582-3p, hsa-miR-3144-3p, hsa-miR-6786-5p, hsa-miR-4789-3p, hsa-miR-889-3p, hsa-miR-769-3p, hsa-miR-6820-5p, hsa-miR-4483, hsa-miR-218-2-3p, hsa-miR-449a,
hsa-miR-6832-5p, hsa-miR-362-5p, hsa-miR-7111-3p, hsa-miR-6816-3p, hsa-miR-1179, hsa-miR-4505, hsa-miR-6895-3p, hsa-miR-4452, hsa-miR-497-5p, hsa-miR-6853-5p, hsa-miR-6825-5p, hsa-miR-5591-5p, hsa-miR-570-3p, hsa-miR-6763-5p, hsa-miR-548l, hsa-miR-6859-5p, hsa-miR-4653-3p, hsa-miR-1587, hsa-miR-1295b-3p, hsa-miR-1261, hsa-miR-4435, hsa-miR-6847-5p, hsa-miR-3123, hsa-miR-6781-3p, hsa-miR-4297,
hsa-miR-4714-3p, hsa-miR-6766-5p, hsa-miR-3163, hsa-miR-138-5p, hsa-let-7a-5p, hsa-miR-4311, hsa-miR-135b-5p, hsa-miR-4486, hsa-miR-6859-3p, hsa-miR-548av-5p, hsa-miR-6830-3p, hsa-miR-141-3p, hsa-miR-6088, hsa-miR-488-5p, hsa-miR-548ak, hsa-miR-6763-3p, hsa-miR-93-3p, hsa-miR-526b-5p, hsa-miR-3184-5p, hsa-miR-3928-5p, hsa-miR-4704-3p, hsa-miR-8057, hsa-miR-1972, hsa-miR-22-5p, hsa-miR-7975,
hsa-miR-302f, hsa-miR-27a-3p, hsa-miR-520d-5p, hsa-miR-7851-3p, hsa-miR-23a-5p, hsa-miR-449c-3p, hsa-miR-384, hsa-miR-6787-5p, hsa-miR-630, hsa-miR-16-2-3p, hsa-miR-575, hsa-miR-20b-5p, hsa-miR-6515-5p, hsa-miR-548f-3p, hsa-miR-3978, hsa-miR-4316, hsa-miR-5681b, hsa-miR-6511a-5p, hsa-miR-27b-3p, hsa-miR-361-5p, hsa-miR-548bb-3p, hsa-miR-345-5p, hsa-miR-3650, hsa-miR-6501-3p, hsa-miR-301a-5p,
hsa-miR-362-3p, hsa-miR-4307, hsa-miR-6791-3p, hsa-miR-28-5p, hsa-miR-6887-5p, hsa-miR-5195-5p, hsa-miR-6848-3p, hsa-miR-4655-5p, hsa-miR-8076, hsa-miR-764, hsa-miR-2117, hsa-miR-6744-5p, hsa-miR-581, hsa-miR-6791-5p, hsa-miR-4277, hsa-miR-373-3p, hsa-miR-125b-5p, hsa-miR-1285-3p, hsa-miR-509-3-5p, hsa-miR-5193, hsa-miR-4325, hsa-miR-4453, hsa-miR-6782-3p, hsa-miR-588, hsa-miR-127-3p,
hsa-miR-125b-1-3p
